# glutaminyl-tRNAGln biosynthesis via transamidation

Organism: Macaca mulatta
Source: Gene Ontology annotations
Aspect: biological process
Evidence codes: IEA electronic annotation

A tRNA aminoacylation process in which glutaminyl-tRNAGln is formed by a tRNA-dependent two-step pathway. In the first step a non-discriminating glutamyl-tRNAGlx synthetase generates the misacylated L-glutamyl-tRNAGln species, and in the second step it is amidated to the correctly charged L-glutaminyl-tRNAGln by a glutamyl-tRNAGln amidotransferase.

Genes annotated directly (3):
- QRSL1 (glutaminyl-tRNA amidotransferase subunit QRSL1): involved in, IEA
- GATC (glutamyl-tRNA amidotransferase subunit C): involved in, IEA
- GATB (glutamyl-tRNA amidotransferase subunit B): involved in, IEA

Identifier: GO:0070681
Parent terms: is a tRNA aminoacylation
